Organism: Homo sapiens
Source: Harmonizome dataset GO Biological Process Annotations 2023
Set type: biological process
Association: gene-biological process associations from curated gene annotations
Measurement: association by literature curation

Genes (44):
CPLX2, BRSK1, PCLO, SYN1, NRXN2, PPFIA3, SNCA, RAB3A, DOC2B, UNC13A, PTPRN2, STXBP2, STXBP1, STX1A, HRH3, RIMS1, RPH3AL, RIMS2, PDZD11, LIN7C, NRXN1, PIP5K1C, SNAP25, CPLX3, SYT10,
CPLX1, SYN3, LIN7B, DOC2A, SNAPIN, OTOF, SNPH, CDK5, CPLX4, LIN7A, SYN2, SLC32A1, STXBP3, SYT1, GRM4, RPH3A, DVL1, DNAJC5, VAMP2

Gene list: neurotransmitter secretion
The regulated release of neurotransmitter into the synaptic cleft. A neurotransmitter is any of a group of substances that are released on excitation from the axon terminal of a presynaptic neuron of the central or peripheral nervous system and travel across the synaptic cleft to either excite or inhibit the target cell. Among the many substances that have the properties of a neurotransmitter are acetylcholine, noradrenaline, adrenaline, dopamine, glycine, gamma-aminobutyrate, glutamic acid, substance P, enkephalins, endorphins and serotonin. (Gene Ontology, GO_0007269)
Link: http://amigo.geneontology.org/amigo/term/GO_0007269
